Organism: Mus musculus
Source: Rat Genome Database disease ontology annotations
Evidence codes: IAGP association of genotype and phenotype; ISO sequence orthology

Genes annotated directly (12):
- Pml (promyelocytic leukemia): ISO from CTD PMID:21623375
- Optn (optineurin): ISO from CTD PMID:20436471; ISO PMID:20436471
- Tnfrsf11b (tumor necrosis factor receptor superfamily, member 11b (osteoprotegerin)): susceptibility, ISO PMID:12189164
- Sqstm1 (sequestosome 1): IAGP from MouseDO; ISO from CTD; ISO from ClinVar PMID:11473345; 1 more
- Nup205 (nucleoporin 205): ISO from CTD PMID:21623375
- Inpp5d (inositol polyphosphate-5-phosphatase D): IAGP from MouseDO
- Rin3 (Ras and Rab interactor 3): ISO from CTD PMID:21623375
- Tnfrsf11a (tumor necrosis factor receptor superfamily, member 11a, NFKB activator): IAGP from MouseDO; ISO PMID:10615125; ISO from CTD PMID:20436471
- Vcp (valosin containing protein): ISO PMID:15034582
- Zfp687 (zinc finger protein 687): ISO from CTD
- Csf1 (colony stimulating factor 1 (macrophage)): ISO from CTD PMID:20436471
- Dcstamp (dendrocyte expressed seven transmembrane protein): ISO from CTD PMID:21623375

Further genes annotated to more specific terms (6):
- Pfn1 (profilin 1)
- Hnrnpa1 (heterogeneous nuclear ribonucleoprotein A1)
- Egf (epidermal growth factor)
- Tnf (tumor necrosis factor)
- Anxa11 (annexin A11)
- Hnrnpa2b1 (heterogeneous nuclear ribonucleoprotein A2/B1)

Disease: Paget disease of bone
A bone formation disease that has material basis in hyperactive osteoclast which results in abnormal osteoblast bone formation located in skull, located in pelvis, located in vertebral column, located in set of limbs.
Identifier: DOID:5408
Synonyms: osseous Paget's disease; osteitis deformans; Paget's bone disease; Paget's disease of bone; Paget disease, bone; Paget disease of bone, familial
Parent terms: is a hyperostosis
Child terms with annotated genes: inclusion body myopathy with Paget disease of bone and frontotemporal dementia (6); Paget disease of bone 7 (1); Paget disease of bone 2 (2); Paget disease of bone 3 (1); Paget disease of bone 5 (1); Paget disease of bone 6 (1)
